Disease: osteogenesis imperfecta type 13
Species: Rattus norvegicus
Database: Alliance of Genome Resources disease annotations
Description: An osteogenesis imperfecta that has material basis in mutation in the BMP1 gene on chromosome 8p21.
Identifier: DOID:0110342
Synonyms: BMP1-related condition; OI13; OI, type XIII; osteogenesis imperfecta type XIII
Parent terms: is a autosomal recessive disease; is a osteogenesis imperfecta
Evidence codes: IEA electronic annotation

Associated genes (1):
- Bmp1 (bone morphogenetic protein 1): implicated via orthology, IEA based on BMP1 (Hsa), bmp1a (Dre)
